Organism: Homo sapiens
Source: Harmonizome dataset GO Biological Process Annotations
Set type: biological process
Association: gene-biological process associations from curated gene annotations
Measurement: association by literature curation

Genes (37):
NOD2, ADIPOQ, RARA, TWIST1, NFKBIL1, ARRB2, GSTP1, CIDEA, TNFAIP3, GHRL, ACP5, POMC, TLR4, TRIM27, IL10, BCL3, BPI, HSF1, MC1R, NLRC3, ZC3H12A, ORM1, TSPO, CD34, LBP,
TWIST2, IRAK3, CACTIN, GAS6, FOXP3, LTF, GHSR, C5AR2, AXL, LILRB1, CD274, SELENOS

Gene set: negative regulation of tumor necrosis factor superfamily cytokine production
Any process that stops, prevents or reduces the frequency, rate or extent of tumor necrosis factor superfamily cytokine production. (Gene Ontology, GO_1903556)
Link: http://amigo.geneontology.org/amigo/term/GO:1903556
